heroin pharmacodynamics pathway
Rattus norvegicus, Rat Genome Database Pathway Ontology annotations

The pathway of heroin-target interaction and of the biochemical or physiological responses to drug. Heroin is an opioid painkiller and a narcotic. Genetic variations can cause differences in the response of the organism to the drug.

Identifier: PW:0002560
Parent terms: is a heroin drug pathway
Evidence codes: ISO sequence orthology

Genes annotated directly: ISO from SMPDB (33):
- Kcnip2 (potassium voltage-gated channel interacting protein 2)
- Grin3a (glutamate ionotropic receptor NMDA type subunit 3A)
- Grin1 (glutamate ionotropic receptor NMDA type subunit 1)
- Pcsk2 (proprotein convertase subtilisin/kexin type 2)
- Atp1b2 (ATPase Na+/K+ transporting subunit beta 2)
- Cacna1a (calcium voltage-gated channel subunit alpha1 A)
- Oprm1 (opioid receptor, mu 1)
- Htr1a (5-hydroxytryptamine receptor 1A)
- Atp1a1 (ATPase Na+/K+ transporting subunit alpha 1)
- Slc6a3 (solute carrier family 6 member 3)
- Atp1b3 (ATPase Na+/K+ transporting subunit beta 3)
- Cacnb1 (calcium voltage-gated channel auxiliary subunit beta 1)
- Grin2a (glutamate ionotropic receptor NMDA type subunit 2A)
- Bche (butyrylcholinesterase)
- Pomc (proopiomelanocortin)
- Atp1a4 (ATPase Na+/K+ transporting subunit alpha 4)
- Slc6a4 (solute carrier family 6 member 4)
- Ces1d (carboxylesterase 1D)
- Fxyd2 (FXYD domain-containing ion transport regulator 2)
- Drd1 (dopamine receptor D1)
- Ces2h (carboxylesterase 2H)
- Adra1a (adrenoceptor alpha 1A)
- Scn1b (sodium voltage-gated channel beta subunit 1)
- Chrnb2 (cholinergic receptor nicotinic beta 2 subunit)
- Atp1a2 (ATPase Na+/K+ transporting subunit alpha 2)
- Cacna2d2 (calcium voltage-gated channel auxiliary subunit alpha2delta 2)
- Kcnd2 (potassium voltage-gated channel subfamily D member 2)
- Atp1b4 (ATPase Na+/K+ transporting family member beta 4)
- Atp1a3 (ATPase Na+/K+ transporting subunit alpha 3)
- Scn10a (sodium voltage-gated channel alpha subunit 10)
- Atp1b1 (ATPase Na+/K+ transporting subunit beta 1)
- Slc6a2 (solute carrier family 6 member 2)
- Chrna4 (cholinergic receptor nicotinic alpha 4 subunit)
